Organism: Homo sapiens
Source: Enrichr library Rummagene transcription factors
Set type: gene sets mined from supplementary tables of open-access papers
Resource: https://rummagene.com/

Genes (105):
ACVR1, ACVR1B, ACVR2B, AMHR2, BMPR1A, BMPR1B, BMPR2, CD4, CD44, CNTFR, CSF1R, CSF2RA, CSF2RB, CSF3R, EGFR, EPHA1, EPHA2, EPHA3, EPHA4, EPHA5, EPHA7, EPHA8, EPHB1, EPHB2, EPHB3,
EPHB4, EPHB6, EPOR, ERBB2, ERBB3, ERBB4, FGFR1, FGFR2, FGFR3, FGFR4, FLT1, FLT3, FLT4, IFNAR1, IFNAR2, IFNGR1, IFNGR2, IGF1R, IGF2R, IL10RA, IL10RB, IL11RA, IL12RB1, IL12RB2, IL13RA1,
IL13RA2, IL15RA, IL18R1, IL18RAP, IL1R1, IL1R2, IL2RA, IL2RB, IL2RG, IL3RA, IL4R, IL5RA, IL6R, IL6ST, IL7R, IL9R, INSR, KDR, LEPR, LIFR, LTBR, MET, MPL, MST1R, NGFR,
NOTCH1, NOTCH2, NOTCH3, NOTCH4, NRP1, NTRK1, NTRK2, NTRK3, OSMR, PDGFRA, PDGFRB, PTPRB, PTPRZ1, TEK, TGFBR1, TGFBR2, TGFBR3, TNFRSF10A, TNFRSF10B, TNFRSF10C, TNFRSF10D, TNFRSF11A, TNFRSF11B, TNFRSF14, TNFRSF18,
TNFRSF1A, TNFRSF1B, TNFRSF4, TNFRSF8, TNFRSF9

Gene set: PMC9974099-jci-133-147087-s013.xlsx-Receptor GBM Ligand GSC-Supplemental Table 3 GSC-CAF Receptor-Ligand Interactions Documented By RNA-seq Results GSC
Study: PMC9974099
